# TG(16:1(9Z)/18:1(9Z)/20:3n6)

Organism: Homo sapiens
Source: Harmonizome dataset HMDB Metabolites of Enzymes
Set type: metabolite
Association: protein-metabolite associations by manual literature curation
Measurement: association by literature curation

Genes (34):
- APOA1 (apolipoprotein A1)
- APOA4 (apolipoprotein A4)
- APOA5 (apolipoprotein A5)
- APOB (apolipoprotein B)
- APOC3 (apolipoprotein C3)
- APOE (apolipoprotein E)
- CD36 (CD36 molecule (CD36 blood group))
- CEL (carboxyl ester lipase)
- CES1 (carboxylesterase 1)
- CETP (cholesteryl ester transfer protein)
- CPT1A (carnitine palmitoyltransferase 1A)
- CPT1B (carnitine palmitoyltransferase 1B)
- CPT2 (carnitine palmitoyltransferase 2)
- DGAT1 (diacylglycerol O-acyltransferase 1)
- DGAT2 (diacylglycerol O-acyltransferase 2)
- LIPA (lipase A, lysosomal acid type)
- LIPC (lipase C, hepatic type)
- LIPE (lipase E, hormone sensitive type)
- LIPF (lipase F, gastric type)
- LIPG (lipase G, endothelial type)
- LPL (lipoprotein lipase)
- MGLL (monoglyceride lipase)
- MOGAT1 (monoacylglycerol O-acyltransferase 1)
- MOGAT2 (monoacylglycerol O-acyltransferase 2)
- MOGAT3 (monoacylglycerol O-acyltransferase 3)
- MTTP (microsomal triglyceride transfer protein)
- P4HB (prolyl 4-hydroxylase subunit beta)
- PLB1 (phospholipase B1)
- PNLIP (pancreatic lipase)
- PNLIPRP1 (pancreatic lipase related protein 1)
- PNLIPRP2 (pancreatic lipase related protein 2 (gene/pseudogene))
- PNPLA3 (patatin like domain 3, 1-acylglycerol-3-phosphate O-acyltransferase)
- PNPLA4 (patatin like domain 4, phospholipase and triacylglycerol lipase)
- SLC27A1 (solute carrier family 27 member 1)

Link: http://www.hmdb.ca/metabolites/HMDB48643
